Organism: Homo sapiens
Source: Human Phenotype Ontology gene annotations

Genes with this phenotype in their diseases (2):
- PRIM1 (DNA primase subunit 1): primordial dwarfism-immunodeficiency-lipodystrophy syndrome (OMIM:620005, 1/5)
- YARS1 (tyrosyl-tRNA synthetase 1): neurologic, endocrine, and pancreatic disease, multisystem, infantile-onset 2 (OMIM:619418, 1/2)

Phenotype: Macronodular cirrhosis
A type of cirrhosis characterized by the presence of large regenerative nodules.
Identifier: HP:0006577
Parent terms: is a Cirrhosis
